Cratogeomys merriami: curated Gene Ontology annotations
Source: UniProt-GOA
Evidence codes: ISS sequence or structural similarity

mitochondrial inner membrane (cellular component, GO:0005743)
- MT-CYB (Cytochrome b): located in, ISS
